# nucleotide-sugar transmembrane transporter activity

Organism: Rattus norvegicus
Source: Gene Ontology annotations
Aspect: molecular function
Evidence codes: IDA direct assay; IEA electronic annotation; ISO sequence orthology

Enables the transfer of a nucleotide-sugar from one side of a membrane to the other. A nucleotide-sugar is any nucleotide in which the distal phosphoric residue of a nucleoside 5'-diphosphate is in glycosidic linkage with a monosaccharide or monosaccharide derivative.

Genes annotated directly (2):
- Atp2a1 (ATPase sarcoplasmic/endoplasmic reticulum Ca2+ transporting 1): enables, IDA PMID:12409282
- Slc35d2 (solute carrier family 35 member D2): enables, IEA; ISO

Further genes annotated to more specific terms (12):
- Slc35a1 (solute carrier family 35 member A1)
- Slc35a2 (solute carrier family 35 member A2)
- Slc35a3 (solute carrier family 35 member A3)
- Slc35a4 (solute carrier family 35, member A4)
- Slc35a5 (solute carrier family 35, member A5)
- Slc35b1 (solute carrier family 35, member B1)
- Slc35b4 (solute carrier family 35 member B4)
- Slc35c1 (solute carrier family 35 member C1)
- Slc35d1 (solute carrier family 35 member D1)
- Slc35d3 (solute carrier family 35, member D3)
- Slc35d4 (solute carrier family 35 member D4)
- Slc35g3 (solute carrier family 35, member G3)

Identifier: GO:0005338
Parent terms: is a organophosphate ester transmembrane transporter activity; is a nucleobase-containing compound transmembrane transporter activity; is a carbohydrate derivative transmembrane transporter activity
Child terms with annotated genes: pyrimidine nucleotide-sugar transmembrane transporter activity (12); purine nucleotide-sugar transmembrane transporter activity (1)
